Gene list: HP_REDUCED_TOTAL_NATURAL_KILLER_CELL_COUNT
Species: Homo sapiens
Database: MSigDB 2026.2.Hs, Human Phenotype Ontology
Description: Reduced total natural killer cell count. The absolute count of natural killer cells in the blood, per microlitre, is below the lower limit of normal. [https://orcid.org/0000-0002-0736-9199, PMID:23993353]
Exact source: HP:0040218

Members (40):
- ITPR3 (inositol 1,4,5-trisphosphate receptor type 3)
- IL2RG (interleukin 2 receptor subunit gamma)
- ELF4 (E74 like ETS transcription factor 4)
- POLD3 (DNA polymerase delta 3, accessory subunit)
- PIK3CG (phosphatidylinositol-4,5-bisphosphate 3-kinase catalytic subunit gamma)
- DCLRE1B (DNA cross-link repair 1B)
- PIK3CD (phosphatidylinositol-4,5-bisphosphate 3-kinase catalytic subunit delta)
- RIPK1 (receptor interacting serine/threonine kinase 1)
- IRF1 (interferon regulatory factor 1)
- FCGR3A (Fc gamma receptor IIIa)
- PGM3 (phosphoglucomutase 3)
- NLRC4 (NLR family CARD domain containing 4)
- CD70 (CD70 molecule)
- MCM4 (minichromosome maintenance complex component 4)
- MCM10 (minichromosome maintenance 10 replication initiation factor)
- PSMB9 (proteasome 20S subunit beta 9)
- TOP2B (DNA topoisomerase II beta)
- CD40LG (CD40 ligand)
- COPZ1 (coat protein complex I subunit zeta 1)
- SYK (spleen associated tyrosine kinase)
- COPG1 (coat protein complex I subunit gamma 1)
- DOCK8 (dedicator of cytokinesis 8)
- GATA2 (GATA binding protein 2)
- MAP3K14 (mitogen-activated protein kinase kinase kinase 14)
- NHEJ1 (non-homologous end joining factor 1)
- IKZF2 (IKAROS family zinc finger 2)
- KNSTRN (kinetochore localized astrin (SPAG5) binding protein)
- IL6ST (interleukin 6 cytokine family signal transducer)
- XIAP (X-linked inhibitor of apoptosis)
- B2M (beta-2-microglobulin)
- PIK3R1 (phosphoinositide-3-kinase regulatory subunit 1)
- SASH3 (SAM and SH3 domain containing 3)
- POLD1 (DNA polymerase delta 1, catalytic subunit)
- TOM1 (target of myb1 membrane trafficking protein)
- IKBKB (inhibitor of nuclear factor kappa B kinase subunit beta)
- PTPRC (protein tyrosine phosphatase receptor type C)
- AP3B1 (adaptor related protein complex 3 subunit beta 1)
- AK2 (adenylate kinase 2)
- CD3E (CD3 epsilon subunit of T-cell receptor complex)
- DNMT3B (DNA methyltransferase 3 beta)
